# MJ

Organism: Homo sapiens
Source: Harmonizome dataset CCLE Cell Line Gene CNV Profiles
Set type: cell line
Association: gene-cell line associations by copy number variation of gene across cell lines
Measurement: copy number variation by microarray

High copy number (127):
- LAP3 (leucine aminopeptidase 3)
- LINC00298 (long intergenic non-protein coding RNA 298)
- PIGN (phosphatidylinositol glycan anchor biosynthesis class N)
- LEF1 (lymphoid enhancer binding factor 1)
- ERBB3 (erb-b2 receptor tyrosine kinase 3)
- TIAM2 (TIAM Rac1 associated GEF 2)
- MCEE (methylmalonyl-CoA epimerase)
- NRG1 (neuregulin 1)
- ULK4 (unc-51 like kinase 4)
- C2orf78 (chromosome 2 open reading frame 78)
- ACTG2 (actin gamma 2, smooth muscle)
- DUSP11 (dual specificity phosphatase 11)
- STAMBP (STAM binding protein)
- TPRKB (TP53RK binding protein)
- DGUOK (deoxyguanosine kinase)
- TET3 (tet methylcytosine dioxygenase 3)
- MTHFD2 (methylenetetrahydrofolate dehydrogenase (NADP+ dependent) 2, methenyltetrahydrofolate cyclohydrolase)
- MOB1A (MOB kinase activator 1A)
- BOLA3 (bolA family member 3)
- BOLA3-DT (BOLA3 divergent transcript)
- DNAAF10 (dynein axonemal assembly factor 10)
- PNO1 (partner of NOB1 homolog)
- TACR1 (tachykinin receptor 1)
- HK2 (hexokinase 2)
- SEMA4F (ssemaphorin 4F)
- EGR4 (early growth response 4)
- RAB11FIP5 (RAB11 family interacting protein 5)
- POLE4 (DNA polymerase epsilon 4, accessory subunit)
- LBX2-AS1 (LBX2 antisense RNA 1)
- TLX2 (T cell leukemia homeobox 2)
- PCGF1 (polycomb group ring finger 1)
- LBX2 (ladybird homeobox 2)
- TTC31 (tetratricopeptide repeat domain 31)
- MOGS (mannosyl-oligosaccharide glucosidase)
- CCDC142 (coiled-coil domain containing 142)
- WBP1 (WW domain binding protein 1)
- MRPL53 (mitochondrial ribosomal protein L53)
- DQX1 (DEAQ-box RNA dependent ATPase 1)
- RTKN (rhotekin)
- INO80B (INO80 complex subunit B)
- WDR54 (WD repeat domain 54)
- INO80B-WBP1 (INO80B-WBP1 readthrough (NMD candidate))
- C2orf81 (chromosome 2 open reading frame 81)
- DOK1 (docking protein 1)
- M1AP (meiosis 1 associated protein)
- AUP1 (AUP1 lipid droplet regulating VLDL assembly factor)
- HTRA2 (HtrA serine peptidase 2)
- LOXL3 (lysyl oxidase like 3)
- C1D (C1D nuclear receptor corepressor)
- BMP10 (bone morphogenetic protein 10)
- ARHGAP25 (Rho GTPase activating protein 25)
- CNRIP1 (cannabinoid receptor interacting protein 1)
- PLEK (pleckstrin)
- PROKR1 (prokineticin receptor 1)
- PPP3R1 (protein phosphatase 3 regulatory subunit B, alpha)
- MIR5000 (microRNA 5000)
- EMX1 (empty spiracles homeobox 1)
- CCT7 (chaperonin containing TCP1 subunit 7)
- FBXO41 (F-box protein 41)
- SPR (sepiapterin reductase)
- DYSF (dysferlin)
- ZNF638 (zinc finger protein 638)
- SMYD5 (SMYD family member 5)
- NOTO (notochord homeobox)
- PRADC1 (protease associated domain containing 1)
- DCTN1 (dynactin subunit 1)
- DCTN1-AS1 (DCTN1 antisense RNA 1)
- SLC4A5 (solute carrier family 4 member 5)
- FBXO48 (F-box protein 48)
- LRRC42 (leucine rich repeat containing 42)
- SNORA36C (small nucleolar RNA, H/ACA box 36C)
- NFU1 (NFU1 iron-sulfur cluster scaffold)
- LOC100133920 (methylenetetrahydrofolate dehydrogenase (NADP+ dependent) 1 like pseudogene)
- GFPT1 (glutamine--fructose-6-phosphate transaminase 1)
- HIP1 (huntingtin interacting protein 1)
- GKN2 (gastrokine 2)
- MIR3126 (microRNA 3126)
- EVA1A (eva-1 homolog A, regulator of programmed cell death)
- SFXN5 (sideroflexin 5)
- KIAA1217 (KIAA1217)
- ALMS1 (ALMS1 centrosome and basal body associated protein)
- CYP26B1 (cytochrome P450 family 26 subfamily B member 1)
- NAT8 (N-acetyltransferase 8 (putative))
- ETAA1 (ETAA1 activator of ATR kinase)
- MEIS1-AS3 (MEIS1 antisense RNA 3)
- MIR4778 (microRNA 4778)
- ANTXR1 (ANTXR cell adhesion molecule 1)
- GKN1 (gastrokine 1)
- MPHOSPH10 (M-phase phosphoprotein 10)
- PAIP2B (poly(A) binding protein interacting protein 2B)
- LOC644838
- SNRNP27 (small nuclear ribonucleoprotein U4/U6.U5 subunit 27)
- AAK1 (AP2 associated kinase 1)
- TGFA (transforming growth factor alpha)
- ANKRD53 (ankyrin repeat domain 53)
- CD207 (CD207 molecule)
- OR7E91P (olfactory receptor family 7 subfamily E member 91 pseudogene)
- TEX261 (testis expressed 261)
- CLEC4F (C-type lectin domain family 4 member F)
- FIGLA (folliculogenesis specific bHLH transcription factor)
- ATP6V1B1 (ATPase H+ transporting V1 subunit B1)
- GSTT4 (glutathione S-transferase theta 4)
- GCFC2 (GC-rich sequence DNA-binding factor 2)
- MXD1 (MAX dimerization protein 1)
- ASPRV1 (aspartic peptidase retroviral like 1)
- VAX2 (ventral anterior homeobox 2)
- ADD2 (adducin 2)
- ATP11A (ATPase phospholipid transporting 11A)
- SNAR-H (small NF90 (ILF3) associated RNA H)
- SNRPG (small nuclear ribonucleoprotein polypeptide G)
- PCYOX1 (prenylcysteine oxidase 1)
- TIMCC (TIM double twin CX3C motif chaperone)
- TIA1 (TIA1 cytotoxic granule associated RNA binding protein)
- GMCL1 (germ cell-less 1, spermatogenesis associated)
- GALNT15 (polypeptide N-acetylgalactosaminyltransferase 15)
- PCBP1 (poly(rC) binding protein 1)
- APLF (aprataxin and PNKP like factor)
- PCBP1-AS1 (PCBP1 antisense RNA 1)
- SDHAP1 (SDHA pseudogene 1)
- NAALADL2 (N-acetylated alpha-linked acidic dipeptidase like 2)
- C2orf42 (chromosome 2 open reading frame 42)
- BCYRN1 (brain cytoplasmic RNA 1)
- EXOC6B (exocyst complex component 6B)
- MRPL19 (mitochondrial ribosomal protein L19)
- MEIS1 (Meis homeobox 1)
- LINC01816 (long independently transcribed non-coding RNA 1816)
- NAT8B (N-acetyltransferase 8B (putative, gene/pseudogene))

Low copy number (36):
- MADD (MAP kinase activating death domain)
- MYBPC3 (myosin binding protein C3)
- ARHGEF35 (Rho guanine nucleotide exchange factor 35)
- TARP (TCR gamma alternate reading frame protein)
- SEC22A (SEC22 homolog A, vesicle trafficking protein)
- FAM153A (family with sequence similarity 153 member A)
- LINC01281 (long independently transcribed non-coding RNA 1281)
- LDHAL6B (lactate dehydrogenase A like 6B)
- ALDH9A1 (aldehyde dehydrogenase 9 family member A1)
- CNTNAP3 (contactin associated protein family member 3)
- IFT57 (intraflagellar transport 57)
- STMND1 (stathmin domain containing 1)
- SPI1 (Spi-1 proto-oncogene)
- NBEA (neurobeachin)
- SPMIP2 (sperm microtubule inner protein 2)
- TTLL5 (tubulin tyrosine ligase like 5)
- GLB1 (galactosidase beta 1)
- GLDN (gliomedin)
- SRPX (sushi repeat containing protein X-linked)
- MAGI2 (membrane associated guanylate kinase, WW and PDZ domain containing 2)
- OR52N1 (olfactory receptor family 52 subfamily N member 1)
- OR52N5 (olfactory receptor family 52 subfamily N member 5)
- MYO1E (myosin IE)
- MIR4451 (microRNA 4451)
- RHD (Rh blood group D antigen)
- BCAT1 (branched chain amino acid transaminase 1)
- FARS2 (phenylalanyl-tRNA synthetase 2, mitochondrial)
- TRAPPC9 (trafficking protein particle complex subunit 9)
- MSI2 (musashi RNA binding protein 2)
- DLGAP1 (DLG associated protein 1)
- TMEM178B (transmembrane protein 178B)
- CHST6 (carbohydrate sulfotransferase 6)
- MRGPRX1 (MAS related GPR family member X1)
- GOLGA6L4 (golgin A6 family like 4)
- LRMDA (leucine rich melanocyte differentiation associated)
- ETS1 (ETS proto-oncogene 1, transcription factor)
